Regulator: MYF5 (myogenic factor 5)
Organism: Homo sapiens
Source: RegNetwork

Targets (11):
- CALM1 (calmodulin 1)
- CALM2 (calmodulin 2)
- CALM3 (calmodulin 3)
- CSNK2A1 (casein kinase 2 alpha 1)
- CSNK2A2 (casein kinase 2 alpha 2)
- ID1 (inhibitor of DNA binding 1)
- ID2 (inhibitor of DNA binding 2)
- ID3 (inhibitor of DNA binding 3)
- MDFI (MyoD family inhibitor)
- MYF5 (myogenic factor 5)
- TCF3 (transcription factor 3)
